Organism: Homo sapiens
Source: MSigDB C2, Enrichment Map gene sets

Genes (16):
CDKN1B EGFR FASLG FOXO3 GRB2 ILK ITGB1 MAPK1 MAPK3 PDK2 PDPK1 PIK3CA PIK3R1 PTEN SHC1 SOS1

Pathway: BIOCARTA_PTEN_PATHWAY
